Gene list: Orbital area, lateral part, layer 1
Species: Mus musculus (genes given as human orthologs)
Database: Harmonizome dataset Allen Brain Atlas Adult Mouse Brain Tissue Gene Expression Profiles
Set type: tissue
Association: gene-tissue associations by differential expression of gene across tissues
Measurement: gene expression by in situ hybridization

High expression (1141):
HMCN1, SRA1, DUSP23, TRPV2, SLC35F2, MEIOB, LRRC30, TERB1, LLPH, TDRD5, TAS2R31, NOXA1, UBE2E1, IL1RN, TRIM6, NDUFAF8, CALCRL, SLC5A8, TMEM40, TAS2R10, KRT1, INAVA, TBC1D32, TRAF4, RBPMS,
EXOC3L4, SETDB2, KRTAP15-1, CHIT1, FTMT, CLEC10A, VGLL2, OR10S1, DSC1, LAS1L, GATA1, TMPRSS15, DPEP2, FLJ22184, GBP3, TATDN3, CYP2C9, SLC29A2, GPR3, TNNC1, TMEM52, MTR, CLEC7A, FANCD2, CHIC2,
CWH43, TMEM202, AKAP7, SH2D4A, POF1B, SIX6, ZBTB39, VMP1, MYCBP, VAMP7, MYH3, SPACA3, CCL1, ANKRD1, OR7C1, OR10A2, AFAP1L1, BEST1, C8G, UBQLN4, GNGT1, TMED9, SDHAF3, ADAM15, CCDC73,
LRIT1, OR8D4, CIB1, NUDT4, USP12, CDKN3, SEL1L, BICDL2, OR4D6, ACP3, FTH1, CRY1, ZBTB41, TFEC, KRT36, STX11, CD300C, USP42, SLC43A3, KRT71, CHMP6, EFCC1, MEI4, CXorf65, ATP23,
ZNF770, METTL27, CYTIP, LIPN, VPS36, KCNU1, ADAM33, PLA2G1B, ATP6V1D, TGM6, SPATA22, OR56A3, PPEF2, CDKN2A, ERICH1, CATSPERZ, CASP16P, ZBTB18, NPHP1, PDSS2, C3orf18, C1orf185, RNF169, ZDHHC1, BPI,
ABCA12, TECRL, TMEM181, ALAS2, CCNYL1, FPGS, MIXL1, SPIC, NEIL2, PRSS45P, CCDC27, TNFRSF8, REC114, ATR, NXPE4, ITGA11, PCLO, RNF126, SUSD5, GPR156, CFAP90, GATA6, ARL14, ACTL7B, EVC2,
BOLL, NUDT7, ZDHHC11, IFITM5, TMC2, ZNF558, TRPM1, GDF5, NCF2, CIMIP4, CIAO2A, RPL7L1, TRIP13, ORAI1, ACOT4, DUSP22, HACD2, NCAPG2, RAB44, ZNF648, KCNK4, SCUBE1, PUDP, H3C15, SMYD1,
MYO1G, ZNF595, RAB3D, HTR7, OTOP1, OR1L6, ACRV1, NEUROG2, DCLRE1B, HEXD, MDH1B, OR6K2, PTF1A, CHD5, ARL16, RAB19, LIPT1, SIRT4, SORL1, TADA3, CCDC175, GFRA2, SLFN12L, SPRED3, FBXO48,
PBK, C5orf46, DYNC1H1, ZNF597, KCNH6, SEMA4C, SELENOW, E4F1, ECD, CDH10, PEMT, ABCB4, RHOF, PATE2, BUB1B, SRD5A2, UBE2E2, ACVR1B, SV2B, TMEM54, ARMCX3, AKAP6, KCNV1, SLC51B, CSN3,
ARFGEF1, MAB21L3, CHCHD5, LYPLAL1, TSPEAR, EGFL6, SRMS, ZNF416, OMP, RTP1, PRDM1, HK3, HILPDA, OXSM, SLC22A14, NEB, TRIM60, POLR2F, OR2V2, MCM9, SAPCD2, ZNF778, TRAPPC6A, RNF7, SH3TC1,
HOXA6, C1QTNF6, MAGEB1, CXCR3, PKN2, DUOX1, ZFYVE21, SIM1, MAB21L4, TMEM69, AFG1L, NHLRC3, USF3, GOLGA4, LRP4, SH3BGRL3, DEUP1, GHDC, SPMIP3, CBL, VWDE, HNF4G, RIPK2, CES5A, FZD10,
CPA5, TYROBP, GPR62, DNAJC5G, GIPC2, TBC1D23, DPP4, CTCF, ASB12, PCNA, RHAG, CYP2C18, OR52B2, TMEM215, SIRPB1, GDPD4, DDX6, SSUH2, ZDHHC19, SULT2B1, FBXO4, TERF2, TKTL1, SIAH1, NLRP9,
RAB8B, CAMSAP2, CTBS, RAD52, DHRS4, TAGLN3, SMPX, NEK8, ZDHHC16, OR1B1, ATXN3, SLC22A16, SPMIP8, LOC152586, ZNF638, RASL12, KEL, CEP57L1, LMLN, SLC9B1, NOL4L, GABBR1, PROM1, CLDN4, MED22,
ZNF382, NANOS1, MAP6, SELENBP1, AQP7, NLGN1, SPATA32, GUF1, GCDH, USP44, WDR38, CD274, ATRX, SOX17, SPIN1, TMEM107, FOXA3, GEMIN6, TPPP2, AHR, RASEF, NLRP3, TCF23, MYOCD, OR4K5,
EHBP1, SLC38A11, ARRDC5, GPR158, C2orf80, POFUT3, LAPTM5, IL21R, OXR1, HUS1, TSTD2, MMP19, MMP1, GPR39, CSPG5, ACOT1, STEAP3, SFTPA1, SNAI3, PCDHB5, CFAP77, CEACAM19, CHAC2, CYBA, LY9,
TDRD6, RAPGEF6, MED9, SLC17A5, MYBPHL, EOMES, ZNF668, KIAA0040, SHISA4, ELAPOR2, EDN2, MS4A2, RAD51C, TIPE1, SMIM7, IL5RA, INTS2, NDRG4, MARVELD2, LTBR, TUT4, ZNHIT2, PEBP4, RB1CC1, GDPGP1,
PRRT4, FPR2, RNF133, LCN8, ARPP19, DCBLD2, C1D, P2RY6, CYTH4, GNG5, TGFBR2, IRF2BPL, OVCH2, HELT, METTL5, FMO2, KLHL31, JPT1, GMEB2, DUSP7, HERC4, NAA16, FABP1, SPRY2, SKA1,
SLC6A19, EVI5, MEIOC, PCDHGA7, ADAP1, FCAMR, PLPP5, FAM234B, MMP21, C20orf173, ART1, ZNF14, TAF5L, GABRR1, HSPBAP1, GRM3, DOLPP1, RBM44, PNPLA5, DPM1, IKBKG, RAP1GDS1, EPB41L2, ROBO2, OR6B1,
DOK7, HS1BP3, WNT2, POGLUT2, CCDC17, ACTL6A, CWC27, SLC39A10, MYH13, BTNL2, CCDC93, CR2, RDH10, KBTBD12, KRTCAP3, SLC13A5, RAB1A, SUGT1, ATP6V1F, DMBX1, NMB, PTN, CFL1, R3HDM2, KRT75,
EFNA4, ZNF518B, COX15, FABP4, NMNAT1, EGLN3, OR10V1, SLC38A9, DOCK5, TP63, POT1, OR2T6, ADD2, RAB6B, UMOD, HIVEP1, SIT1, SSPN, CCL5, SNAPC5, DRP2, IL1A, LIN7B, HAUS7, CACFD1,
SERPINA5, DHX35, NQO1, EOGT, CCK, TLK1, RAB23, TBC1D30, ATP6V1G3, ANGPTL4, PPEF1, PAK1, NEU4, SHC1, KCNK2, TPR, PTH, GAPDH, PTPN2, IL36B, ETFBKMT, RXRG, PCK1, UBTD2, DSG1,
THNSL1, SEC22A, MSLN, ENTPD8, BBS5, MAGI2, TNKS2, ADGRL1, MSL2, CYCS, MCTP1, UGT2B17, ARHGAP45, LRRC4C, HOXB3, KAT2A, IQGAP3, DOCK8, RNF146, TOP1, CLPB, GRAMD2A, PPP1R21, REG3A, DDX28,
BTBD10, ERCC1, AMPD1, BRDT, LOXL4, LRRTM4, GTF2A1, MAPK1, UGT2A1, TNFRSF18, STK11IP, CDCA8, ZNF335, RFC2, LYG2, KIF2B, PCDH10, APOF, TMEM14A, DNMBP, TPX2, COX7A1, FER1L5, GALNT5, TRIM45,
NUBPL, UTP14A, RSPH14, RNF151, TEPSIN, SCHIP1, ZFP62, VRK1, ACADM, ADAMTS7, MSRB3, SULT6B1, OAS2, OTX1, FAT3, FCN1, ORC2, ZNF592, KRT82, ZNF800, CACYBP, SPNS3, AMBP, TRMT1L, TUBAL3,
MROH6, ABCG8, RINT1, RBM22, INIP, MST1, RAB3GAP2, FGF23, ZDHHC2, KLF11, SLC15A1, OOSP2, KRT77, CAMK1, TP73, OR1D2, CHRNG, MYO5A, UXS1, SALL4, GLOD5, OLFM2, C1QTNF3, SNW1, CCDC122,
CETN1, CDYL2, A3GALT2, PLCB1, CACNG2, ODAM, TRA2A, TEKT3, NSUN4, TMEM236, TMEM196, OXCT1, FNDC7, TOGARAM1, TMEM151A, ATP6V0D2, GTSE1, CXXC5, CTNND2, EHF, PIRT, ZP3, NPC1L1, ADAD2, TICAM2,
DACT2, IL15RA, HCFC2, RAC2, HIRA, SART1, FSCN1, ATP6V0E2, BOLA1, UBQLNL, DDX3X, LAMA4, TNFSF15, BRAP, FERD3L, AKR1B10, DHX38, SCP2, GP6, TLX2, PDLIM7, GALNT7, MMP20, CABP2, PGK2,
CENPO, BMP1, SLURP1, TAAR6, LCN6, RGS18, COMMD3, MEF2D, MAT2B, PRR15L, RMDN3, FTCD, TPI1, SCGB3A1, MRAS, PHF24, ATM, SLC16A8, CAPG, COL4A4, PPP3R1, CYP3A7, NAT8B, SELENOV, RPE65,
KIF26A, PLIN1, ATG9A, CASK, CDK17, SWSAP1, CD300LD, LOC730159, GNRH1, GKN2, CLNK, SLC6A14, ADGRF2P, NPM2, SCGB1A1, DNASE1L3, SCP2D1, C8A, ARSI, REPS2, FBXO47, HIVEP3, ZSCAN12, BAK1, INTS14,
ZNF148, ELP4, GLIPR2, NR5A1, B4GALT4, GPRC5A, EXD2, KANK1, WDR27, TEX35, UPF3B, ATAD2, CPSF4L, ACSS3, ZNF202, FRRS1L, MAGOHB, NSMCE3, TCF25, LRRC66, TIGD5, TEX9, ADCY2, GATAD2B, IL34,
LSMEM1, FGF7, MADD, MYO6, SLC7A7, C11orf87, KCTD11, ZNF43, FUBP3, SLC25A21, LBR, ITLN1, OR1Q1, LMO4, STX7, EGR4, NDRG3, PPARA, PDLIM5, SLC9A9, LARP6, PTBP2, PCDHGA2, ZNF112, IKZF4,
RORC, MTRFR, PM20D2, SYCE1, AURKB, PILRB, VAX1, FXYD5, BPIFA2, RAPGEF1, PPP1R3C, BNIP3, GGCX, EGR1, FIS1, S100G, SPPL2C, PLAC8L1, MBNL2, ZBTB33, KDM4C, SFXN3, MELK, SELP, ERI1,
C6orf120, NPFF, SNAPC2, RAB11A, RALGPS1, SLFNL1, IDO2, ITGA2B, DEPDC1B, KNTC1, FYB1, POLR2C, ZDHHC8, CACNA1S, AP3M2, FASTKD3, OPCML, CAMKK2, TADA2A, MRPL41, UMPS, BCL2L13, SLC25A38, TLR2, SLC44A5,
CNGA1, NCF4, LACTB2, KLC1, PCDHA5, CDH12, BCL2L11, C1orf162, OR13J1, TTPAL, SCAI, TXK, SHE, TRIM23, DPY19L1, CDK11A, GRIA3, DHDDS, E2F7, OIP5, ESYT3, LRRC10B, HERC3, C3, SPATA25,
E2F8, ACVR2B, TTYH1, NCF1, B9D2, TMEM63C, C9orf152, PRSS27, ERAS, ELF3, KLF12, OR1L8, SUN3, PIP5K1A, SNCB, POU2F2, C9orf43, ARHGAP1, EPCAM, XRN1, ARV1, PPP3R2, SCAMP5, CCT6B, CADM4,
HOXA4, STXBP5L, GTPBP2, KIAA1549L, HAS2, PTGFR, LTBP1, RNF183, NT5DC2, SH3BP2, GSTM1, SYCP2, LOC100505767, MICU1, KIF11, PURB, PPM1K, FYRD1, CCDC57, USP39, GNG4, PTRH1, FRMD6, TSEN34, PIERCE1,
GRXCR1, MBOAT2, CCR10, SLC26A6, ROMO1, GIMAP1-GIMAP5, PSMB6, ING5, RPH3A, FCHO1, RPAIN, GADD45A, ITGA1, THEMIS, SACK1E, MMD2, GNL1, GAPT, FHOD3, HSPG2, NUP107, ZNF646, SF3B5, IRAK1BP1, GSDMA,
SNX24, POLR3D, NCEH1, PAMR1, FIGLA, DPPA2, AVIL, SLC44A4, SAG, BRINP2, PCSK2, CCDC157, SIX5, FBXO34, AFF1, MALSU1, ZMYND8, LMTK2, MTHFD2L, TNFRSF10A, ZNF780B, GRK6, GOLGA7B, GIT1, RBM11,
ALDH9A1, KCTD19, CPNE4, C19orf38, TMEM220, LARGE2, CLTRN, SLC16A5, HTR2A, PRKCB, SLC35E2B, PTPRS, PDE8A, FCRL5, CENPE, GDNF, GNAI1, SNTG2, CRK, SLCO4C1, DPH1, GULP1, GXYLT1, NCOR2, NPHS2,
CEP89, BRSK2, LRP1, INHBA, C12orf42, ZBED5, RGS20, PUS3, CCNA1, STARD8, DCAF17, RALGAPA1, SLC46A1, FAM229B, HACE1, TECPR2, HOXC8, PCDHB14, VPS8, IL4I1, HUS1B, CARNMT1, MAPK14, DCTN3, FBXL14,
TMEM50A, UBR3, PTGS1, TAS2R13, PPP2R1B, SMAD9, GIPC1, LMBRD2, DGKE, PTK6, DBX2, ARHGAP6, HOXC12, ALDH3B1, BLOC1S3, UQCRQ, USP51, SEC11A, F2RL2, ACR, TSNAX, ZBTB34, IFNB1, DLGAP2, C17orf67,
CNTLN, FBXW7, HPSE2, PEBP1, OSER1, CBX6, NAPB, CYP27B1, BOD1, C9orf50, ENPP1, PACS1, NAA15, ZIC3, FANCI, PAH, POLR3A, NRN1, ARFRP1, TOMM40, AWAT2, NEUROG3, EIF3C, SARNP, PCDHGA6,
MGAT5B, HRH3, GJB5, RAB33A, SCYL3, BRK1, SERTAD1, RPS6KA4, CHAC1, PPP1R37, RIMS4, LRP2, MED13L, QRICH2, CDK13, SAXO1, FGFBP1, REM2, BTBD16, PTGES, NFKB2, CD84, HAPSTR1, CLEC6A, OR52L1,
NOTO, CCDC159, TCP1, PLAUR, RELCH, RBP3, SCGB3A2, USP30, GLYCTK, ELP6, GGPS1, GJB4, KCNH5, CDC42SE1, CETN2, ADAMTS9, ZBTB26, ZSCAN5B, C1QTNF4, IPO9, HM13, LRFN3, INF2, CRABP1, SEC61B,
PPIL4, H2AJ, COG3, CASP2, ABCD2, GPR160, ZNF503, CLEC4A, DOCK2, ZCWPW1, HOXB9, ANKAR, NAA25, FGF16, SERPINB2, GRAMD1B, FCHSD2, TAS2R40, MAP2K2, HOXB1, KANK3, UQCC4, SLC37A2, RPE, PIGA,
KCNB1, MRPL21, ZNF444, RBSN, MYO3A, CGGBP1, ARL5B, CYSLTR2, ETF1, POLB, MFSD2B, APOBEC4, PCGF5, PLCE1, RAB6A, TMEM253

Low expression (463):
NDUFS8, SSPOP, HNF4A, ZNF846, PPFIBP2, KCNJ16, BLMH, RPRD2, DIP2C, TSPAN6, POU2F1, KXD1, BOC, HIPK2, ITPR2, ASB6, ENPP6, PRSS42P, RCL1, EFEMP2, NAT8, RPS7, PLEKHG2, TAS2R60, PIGP,
TYSND1, CUBN, SNCG, BPIFC, ORC3, RASSF6, MPP4, BARX2, TGFB3, NOP53, ATP5MC1, TGFB1, TDO2, MITD1, CGNL1, JPT2, NFE2L3, REC8, HCAR1, MGP, SLC29A1, NRBP1, NKG7, ACSM2A, FSHB,
EVA1B, SCNN1A, SUOX, DNPEP, LIPE, CATSPER3, PHF20, RPUSD4, GEMIN5, RBPMS2, KAT2B, ATRIP, LAMTOR2, SPRR3, AP5S1, GHR, LFNG, CCND3, TNS3, ATP13A5, MDK, ENKD1, SPTA1, IFT46, PRSS58,
CSTB, SLC2A5, ALDH1A1, SMCO1, CCDC158, CHCHD1, OR1N2, SCARF1, REM1, NODAL, CRAT, SLC9A4, WNT16, PRODH2, PPP1R13B, CIAO1, ST8SIA4, POU2AF1, MYADML2, SIRAL2, AUH, VRK2, C4orf50, GYS1, NUP37,
KCNMB1, HCRTR1, MTRR, OASL, C4orf33, THTPA, TAB1, RPP40, RHOJ, NR2E3, BIK, F9, FZD8, CYSLTR1, LAT, LDLR, NFAM1, TGFB2, ADAMTS2, SSH1, SHH, ALX1, ITGB1BP1, PIWIL4, VMO1,
IFNGR1, TMEM43, CCDC83, PPIP5K2, SLC5A3, CERS2, GSDMD, HEMK2, TRIM24, COMMD8, MLANA, CEP70, STAT1, WNT2B, NRM, ZNF521, CARD19, MKI67, PGPEP1L, ALDH1B1, TONSL, CNTFR, AMPD2, KANK4, PDE6C,
HES3, ADPGK, RYK, PLG, PPL, FBLN1, APOO, G6PC3, IGSF10, TC2N, OLFML1, MIF, SLC4A2, ETS1, SDR39U1, ARHGEF40, HSPA14, GGACT, ADPRM, MPLKIP, ATP13A4, GABRQ, DGKQ, MSN, TYMP,
NXPE2, SYCE2, NSL1, TAS2R1, GABPB2, LTC4S, TSC22D4, TRIM28, NEK1, DNAI7, CASQ1, RCHY1, TARBP2, DTX1, LGALS9B, SLC6A6, DRAM1, GAB1, RCAN3, BMP4, MYRFL, PPARG, NYNRIN, ADAMTS13, TMBIM4,
CCDC15, SLC4A4, MCM3, ADCY7, CBFB, VPREB3, ZC3H12C, MRAP2, BTD, RAP2C, CEP192, GPR75, RET, BPIFB2, LMO2, EMILIN3, ATG10, PROM2, GPR108, YIPF3, TBC1D12, ASTL, SKIDA1, IRAK3, BTF3L4,
C2CD2, LAMB2, YARS1, TATDN2, UBQLN2, LETMD1, MORC1, SRGAP1, TOP2A, CPED1, MAFG, TMEM39A, FRMPD1, MFSD1, ABCA13, IMPG1, MTERF3, COG5, SUSD3, CIDEB, SPINT1, QPRT, TTLL8, LYSMD3, SLC7A5,
NPBWR1, FGF13, OMD, ELOVL1, SPR, COX16, CCL17, RXYLT1, DNAJC3, GLRA2, DENND2C, DAO, CDC14B, POU2AF3, TAF13, LSG1, RIPPLY2, SRCAP, COPB2, ISCA2, DEGS1, PARN, ECEL1, PEAR1, FDFT1,
CLDN2, SOCS3, ADH5, THUMPD2, MYO1C, PXYLP1, MMP8, TYW2, EFCAB11, SFXN4, CLDN1, BBOF1, FBN2, ODAPH, PRICKLE3, TXLNG, CLIC6, MSX1, SMIM1, RIDA, ADPRH, MRPL22, OAZ2, AGAP3, ANLN,
UBN2, CISH, FOLR1, NOTCH3, PPOX, RPL13A, MAMSTR, APCS, MED12, FAM234A, NTN1, CEP120, TSHZ2, GAST, PROX1, CYTL1, NXN, ECHS1, POLD1, LTBP3, SLC25A10, EXOC4, MAD2L1BP, CLCN5, TMEM117,
AS3MT, XRRA1, CD209, ELMOD3, PAGR1, HDHD3, ANKK1, IL1R1, SLC25A34, ITGA9, TEK, KICS2, EPCIP, MR1, FOLR2, COLGALT1, SLC43A1, VSIG10L, ENTPD3, SPMAP2, DNASE1L1, YWHAZ, YWHAQ, ZSWIM1, RRM1,
JAK3, COQ7, PLXDC2, TMPRSS11A, TNFSF14, KBTBD2, C9orf85, DMC1, DYNC2H1, HES7, RASGRP3, CST11, HOXC9, CACHD1, TMEM177, PIP5KL1, OR51D1, LRPPRC, OR5A1, WDR72, MAVS, FHDC1, P2RY14, CREB5, STARD9,
CCR2, CARMIL3, RAB20, IP6K2, TNFRSF13C, SPN, DDX31, AAAS, CYP4A22, ADCY10, WASHC3, GRIN2D, CDC25A, B3GALT5, TRIM42, SNAP29, RAB38, DYDC2, CLEC1B, FREM1, EPAS1, IRAG1, POMGNT2, REST, NKRF,
GLTP, ANKIB1, LTN1, ENTREP1, CCDC54, PHGDH, SSR1, SLC38A12, CXCR1, CCDC117, UCN, CAVIN1, PPARD, LHX1, RNF19B, DDX39A, MROH9, CREB3L1, TAT, CA9, UNC45B, EDA2R, SDR16C5, CRTC3, AKR7A2,
GRAMD2B, RXRB, CTH, OR4M1, SBK3, LY6D, SLC15A4, ZFX, SLIRP, CD3G, MRPL39, CFAP157, NDUFB5, DNAH1, SLC44A1, HCCS, ARSJ, SLC26A2, UBE2D2, FOXO4, QTRT2, RASAL3, DENND2B, SYCP3, RELA,
ARL9, USP35, SPEM1, ZCWPW2, CFAP45, CCDC82, YIF1A, HIGD1C, KLF7, FIBIN, ADRM1, MYOF, WWTR1
